# NONHSAG017425

Organism: Homo sapiens
Source: miEAA, NPInter mature

microRNAs (8):
- hsa-miR-125b-5p
- hsa-miR-493-5p
- hsa-miR-196b-3p
- hsa-miR-1306-3p
- hsa-miR-125a-3p
- hsa-miR-299-3p
- hsa-miR-331-3p
- hsa-miR-4319
